GO term: cysteine-type endopeptidase activator activity involved in apoptotic process
Species: Mus musculus
Database: Gene Ontology annotations
Description: Binds to and increases the rate of proteolysis catalyzed by a cysteine-type endopeptidase involved in the apoptotic process.
Identifier: GO:0008656
Parent terms: is a peptidase activator activity involved in apoptotic process; is a cysteine-type endopeptidase regulator activity involved in apoptotic process
Aspect: molecular function
Evidence codes: IBA biological aspect of ancestor; IDA direct assay; IEA electronic annotation; IGI genetic interaction; ISO sequence orthology; RCA reviewed computational analysis

Genes annotated directly (10):
- Apaf1 (apoptotic peptidase activating factor 1): enables, IDA PMID:10830166; IDA PMID:15271982
- Casp8ap2 (caspase 8 associated protein 2): enables, IDA PMID:10235259
- Nkx3-1 (NK3 homeobox 1): enables, IEA; ISO
- Rack1 (receptor for activated C kinase 1): enables, ISO
- Bcl10 (B cell leukemia/lymphoma 10): enables, ISO PMID:10187815
- Tnfrsf10b (tumor necrosis factor receptor superfamily, member 10b): enables, RCA PMID:12819136
- Ctsh (cathepsin H): enables, IGI with Ctsc PMID:20435891; IBA; IEA; ISO
- Ngf (nerve growth factor): enables, ISO
- Casp8 (caspase 8): enables, IDA (part of positive regulation of execution phase of apoptosis) PMID:9837723
- Atp2a3 (ATPase, Ca++ transporting, ubiquitous): enables, IEA; ISO
